Organism: Homo sapiens
Source: miEAA, GO Annotations indirect mature

microRNAs (1):
- hsa-miR-186-5p

microRNA set: snoRNA splicing (GO:0034247)
